Organism: Caenorhabditis elegans
Source: Gene Ontology annotations
Aspect: biological process
Evidence codes: IMP mutant phenotype

Genes annotated directly (1):
- knl-1 (Outer kinetochore KNL1 complex subunit knl-1): involved in, IMP PMID:22331849

GO term: negative regulation of mitotic spindle assembly checkpoint signaling
Any process that stops, prevents, or reduces the frequency, rate or extent of negative regulation of mitotic spindle assembly checkpoint signaling.
Identifier: GO:0140499
Parent terms: is a negative regulation of cell cycle process; is a positive regulation of mitotic metaphase/anaphase transition; is a positive regulation of mitotic sister chromatid segregation; is a negative regulation of spindle checkpoint; is a regulation of mitotic cell cycle spindle assembly checkpoint
Regulates: negatively regulates mitotic spindle assembly checkpoint signaling
